# Oxomemazine H1-Antihistamine Action

Organism: Mus musculus
Source: PathWhiz, Enrichment Map gene sets
Note: members projected from human orthologs

Genes (8):
- Gnaq (guanine nucleotide binding protein, alpha q polypeptide)
- Gnb1 (guanine nucleotide binding protein (G protein), beta 1)
- Gng2 (guanine nucleotide binding protein (G protein), gamma 2)
- Hrh1 (histamine receptor H1)
- Itpr1 (inositol 1,4,5-trisphosphate receptor 1)
- Nfkb1 (nuclear factor of kappa light polypeptide gene enhancer in B cells 1, p105)
- Plcb1 (phospholipase C, beta 1)
- Prkcb (protein kinase C, beta)

Identifier: PW060682
